Gene list: HTR1E
Species: Homo sapiens
Database: Harmonizome dataset Pathway Commons Protein-Protein Interactions
Description: 5-hydroxytryptamine (serotonin) receptor 1E, G protein-coupled.  (NCBI Entrez Gene Database, 3354)
Link: http://www.ncbi.nlm.nih.gov/gene/3354
Set type: interacting protein
Association: protein-protein associations from low-throughput or high-throughput protein-protein interaction data
Measurement: association by data aggregation

Genes (17):
- GRK1 (G protein-coupled receptor kinase 1)
- GRK2 (G protein-coupled receptor kinase 2)
- GRK3 (G protein-coupled receptor kinase 3)
- GRK4 (G protein-coupled receptor kinase 4)
- GRK5 (G protein-coupled receptor kinase 5)
- GRK6 (G protein-coupled receptor kinase 6)
- GRK7 (G protein-coupled receptor kinase 7)
- PSMC3 (proteasome 26S subunit, ATPase 3)
- PSMC4 (proteasome 26S subunit, ATPase 4)
- SNAP23 (synaptosome associated protein 23)
- SNAP25 (synaptosome associated protein 25)
- SNAP29 (synaptosome associated protein 29)
- STX3 (syntaxin 3)
- VAMP1 (vesicle associated membrane protein 1)
- VAMP2 (vesicle associated membrane protein 2)
- VAMP3 (vesicle associated membrane protein 3)
- VAMP8 (vesicle associated membrane protein 8)
